# magnesium ion transport from cytosol to endoplasmic reticulum

Organism: Gallus gallus
Source: Gene Ontology annotations
Aspect: biological process
Evidence codes: IBA biological aspect of ancestor; IEA electronic annotation

The directed movement of magnesium ion from cytosol to endoplasmic reticulum.

Genes annotated directly (1):
- TMEM94 (transmembrane protein 94): involved in, IBA; IEA

Identifier: GO:0160176
Parent terms: is a cytosol to endoplasmic reticulum transport; is a magnesium ion transmembrane transport
